combined oxidative phosphorylation deficiency 1
Drosophila melanogaster, Alliance of Genome Resources disease annotations

A combined oxidative phosphorylation deficiency that has material basis in homozygous or compound heterozygous mutation in the GFM1 gene on chromosome 3q25.32.

Identifier: DOID:0111474
Synonyms: COXPD1; early fatal progressive hepatoencephalopathy; GFM1-RELATED CONDITION; hepatoencephalopathy due to combined oxidative phosphorylation defect type 1; hepatoencephalopathy due to COXPD1
Parent terms: is a autosomal recessive disease; is a combined oxidative phosphorylation deficiency; is a hepatic encephalopathy
Evidence codes: IEA electronic annotation

Associated genes (1):
- mEFG1 (mitochondrial translation elongation factor G 1): implicated via orthology, IEA based on GFM1 (Hsa), Gfm1 (Mmu)
